Organism: Homo sapiens
Source: ScType database
Tissue: Brain

Expressed markers (6):
- EOMES (eomesodermin)
- DCX (doublecortin)
- NEUROD1 (neuronal differentiation 1)
- DLX2 (distal-less homeobox 2)
- PROX1 (prospero homeobox 1)
- TUBB3 (tubulin beta 3 class III)

Cell type: Neuroblasts, Brain
